Organism: Homo sapiens
Source: KEA3, STRING library
Content: functional partners from STRING

Associated proteins (1727):
SLC2A6, SETD3, MED6, ASB1, PPARD, EFCAB9, CCNP, GALK2, NUDT12, WWP1, ARAF, RRM2B, HK3, ATP2A1, PRKAR2A, SLC2A13, PRKACB, CSNK1G1, IP6K3, SEC23A, UCP1, PPP5C, ADSS2, IRAK4, RAD54B,
ASB4, SH2B1, DIRAS3, GUCA1B, HDAC8, ARF6, MATK, MYO3B, CPLANE2, COQ7, ANKRD42, CDK18, GPR180, DUSP6, KDM2B, FNIP1, EPHA4, PYGL, ANKRD1, MCOLN1, PPME1, TMEM160, ADK, FBXL7, HIF1A,
MARK4, DYNLT5, SLC36A1, CHRND, IMP4, ACADSB, ANKRD61, CEBPB, CSNK1G2, EEF2K, ATG13, GNG7, ANKRD30BL, STYX, PKMYT1, AANAT, LIMK2, CSK, DIRAS1, H3C2, CAMK1G, TMLHE, PRKX, GPI, RAD23A,
PPARG, PPP1R3A, KYNU, MRPL47, FBXO39, LEPR, RABGAP1, STK3, GNA11, MAPK1, EEF2, ANKS1B, PPP6C, KLHL34, CCND1, LRRIQ3, CDKN3, PAAF1, ATP2C2, TBC1D2, CAT, XTBD1, MYO1C, AASS, STXBP5L,
WIPI1, MITF, SIRT1, SNX8, SEPTIN3, GABARAPL1, CCNI, VSNL1, TBC1D1, HNRNPD, WDR5B, CIB4, LPGAT1, CDK19, FES, EXOC6B, SMAD3, PDE10A, ANKDD1A, KDM2A, PRKG1, MAP1LC3A, FBXO9, BOLL, IL2,
NACA2, LAMTOR1, DIS3L2, PCGF5, HUS1, ROS1, NEK7, RC3H2, EIF4EBP3, MPDZ, RHOBTB1, COX5B, ANKRA2, ANKHD1, ACBD3, BCL2L11, PPM1D, SESN3, ANKAR, NDUFAB1, EFCAB6, MIER1, DECR1, PPEF2, LTK,
NEK3, PPARGC1A, LRRC46, NFKB2, USH2A, PPM1L, FLT3LG, ILKAP, COX6B1, ULK3, PRKAG2, DUSP1, SETD7, WDR38, HNRNPCL2, DNAL1, ATP6V1C1, HYOU1, PIK3C2G, ACVR1B, SSH1, CALB1, CRAT, FKBP10, MPP1,
ANKS1A, RAC3, PRDX2, ANKRD50, GBE1, GNG10, UBL4A, PCSK9, ARL15, ANKRD46, GFPT1, ABCC8, PPP2R5D, PDK2, CDC14B, CDC25A, TFAP2A, PIK3R5, FGGY, SLC35A2, DYNC1H1, MTNR1B, MYO9A, ATP8B3, ERVW-1,
ANKRD36B, USP32, UBE2G1, ARL5C, TMEM143, RRAD, L1TD1, PPP1R12A, USP25, AK7, BMP2K, EIF4H, FOXD3, DAPK2, TNNC2, SNX30, MYO5C, ATG2A, ALG6, CDC25B, DGKI, STRADB, ULK1, ANKEF1, GNAI1,
RALB, RHOQ, ARL8B, ATM, MAP2K7, PRKN, DUSP3, GPD2, CIT, PRKACA, PDPR, SRRM2, DSE, RRAGB, HNRNPA1L2, NR1H3, CHRNG, L3MBTL3, GUCY2C, NF1, CDK17, FBXW7, UCP2, GNB3, GLUL,
POLE, IGF1, FOXI3, CDK5, GABARAPL2, PTEN, CYB5B, ARL13B, EDF1, ACVR1C, ARL4C, RAI14, MYH13, ANK3, ATP6V1C2, SH3PXD2B, PPARA, CPT2, MAP2K3, HDAC10, GPN2, TRIM23, ACADVL, H3C8, MAP2K1,
H3C6, RFXANK, USP22, HNRNPA1, TPTE, NDUFA3, SPATA21, GEM, DUSP18, AXL, ARL17B, ACADL, UMPS, DYNLL1, RAD1, TNNI3K, ATP1B1, CDC42BPA, CDK7, PHLPP2, KLHDC10, GRHL2, SHANK2, PRKAA1, ITPKB,
FBXL12, FBXL13, HDAC11, TNS3, H3C3, MAP2K6, IFNA16, MAP3K7, EIF4E3, STK17B, ATG5, CCND2, TRDN, ASB11, DNMT1, SOX21, BECN1, CFAP52, PDP1, ARL9, POTEF, PKN3, CERS4, UBE2J2, ANKS6,
NAMPT, KDM6A, PPM1N, MAP3K8, ANKRD9, ARF5, PCSK1, ATIC, STK26, PPP1R12B, FBXO42, HNF4A, TIGD4, MRPL44, KIDINS220, GUCA1A, MCOLN3, ROR1, ATG4D, KLHDC1, ATP8A2, SLC2A12, NFKB1, RHOV, RAG1,
CIB3, GABPB1, STYXL2, DECR2, RRAGD, RHOA, ANKRD55, TRIP13, RCVRN, SOX6, ZCCHC9, DNAJA1, PFKFB4, HTT, SLIRP, ARL4A, TBC1D7, RAD23B, HK1, RASL10A, SORCS1, PNPLA7, TCF7L2, H3C1, ROR2,
RARA, PPARGC1B, ARL8A, ITPKC, MYL3, CHEK1, MERTK, RAB11A, EPHA10, PPP2R5A, CSNK1D, AIF1L, BRSK2, MCCC2, PRKCQ, SMURF1, PRKAB2, ANKRD29, ANKRD28, RHOC, ACVR2A, TRIP12, NTRK2, RBM24, CD80,
MEF2A, SCD, AK3, MYL5, NRF1, CDK3, CREB1, PBK, ANKRD20A4P, LAMTOR4, GNB4, C1orf141, FRK, DSTYK, IFNA6, DUSP4, MPHOSPH8, TBC1D15, LIMK1, MAGI1, CABP1, ARF4, ACSS1, ULK2, ATP2A2,
IKZF5, RBM34, CALN1, XPO5, FBXL15, DNAJC27, ZCCHC7, ANKRD35, MAL2, BOLA2, RPTOR, ATG7, HDAC5, ANKS3, STARD7, IKBKE, NUP37, TBC1D2B, FABP4, G6PD, ATP8A1, ACTG1, DMAC2, PPP3R1, CNBD2,
LRRC43, CCDC144A, MCOLN2, CPT1B, PRKCH, SLC2A10, EPAS1, RIPK1, ATG14, NBR1, KDM3B, ERN1, SNX14, CASKIN2, PIK3CD, DMPK, MAP3K5, PHKG2, HSFX2, MTMR7, NFKBIZ, KLHL31, P4HB, PPP2R2B, GYS2,
HSF1, ACOT6, SIRT6, CALML5, PFKFB3, MAPK10, STXBP1, EPHA8, ATG4C, ARHGAP42, HACE1, CCNO, SH2B2, SLC24A5, KCNA1, SLC25A20, KCNIP1, DAZL, ADIPOQ, ANKRD62, ACSBG1, ANKLE1, CCNF, NFKBIB, LDLR,
GNG3, MIB2, RHEBL1, MYL6B, CCNC, MTOR, TBC1D30, ANKRD60, MAP3K10, CSNK1G3, STK38, PHKB, MAP3K11, HPCA, HCRTR2, JAK3, COXFA4, SMURF2, RAD21L1, PLPP1, CDK12, CAMK1D, MAP3K9, ARRDC2, WDR5,
PLCB1, RASD2, YWHAG, CYP27A1, FBXL14, PPM1K, SLC22A1, RAD17, SNRPE, MAP3K14, SEPTIN12, TGFBR1, PSMD11, HAT1, YWHAE, PRC1, YTHDF2, ATP5F1B, RAP1A, FASN, TYK2, SNCAIP, CIAO3, PIK3C3, CCNG1,
DUSP23, CDK16, AASDH, ATP11C, MYOM2, IL17A, PGM5, STK25, SEPTIN7, GFER, EPM2A, SLC2A8, PPP3R2, PPP2R2C, PAFAH1B1, NEK2, SESN2, DYNC2H1, YWHAQ, FOXA3, SEPTIN9, RACK1, ACTA2, NOS3, HSPA8,
MLKL, CASP9, RHOBTB3, RHO, FABP5, THRSP, USP10, DIRAS2, CHODL, IFNG, ITIH6, STXBP2, PPP1CC, RPS6KB2, HSD3B2, FOXK2, CIB1, PTK7, EPHB2, KCNH2, KCNIP4, TP53RK, RHOT2, KANK1, COX6B2,
TAF1L, EPHB3, MCL1, GNAQ, SLC35D1, YTHDF1, CALML4, RRM2, DUSP22, MAPKAPK3, ANKRD52, MAP4K4, CLXN, ANKRD10, CLN3, MAPK14, PIK3C2A, CCNB1, CTNNA3, DROSHA, GNG5, EXOC6, EPHB1, HOOK1, GNB1,
FEM1A, LRGUK, LEP, WWP2, CDKN1B, FN1, MAP3K1, OCM, EPHA7, ANKRD54, RAB25, NKPD1, IL4, HSF2, FOXO3, MAP2K2, OPHN1, PNCK, YES1, ATP12A, SOX5, NR4A1, RHOT1, HSP90AA1, H3-4,
NME8, SYK, SNX1, ARL14, MAP1LC3C, EPHB4, MARK1, TRPM6, FGR, DUSP5, TRA2A, LHFPL2, GNAS, ZNF142, SEPTIN5, WDR88, TNFRSF8, MOS, PTPDC1, ATRNL1, DUSP15, MAP2K5, SGK2, LRRCC1, PIDD1,
ZAP70, TESC, ATG101, ASB3, TSPOAP1, EPHA2, CDK6, RIPK4, CDC25C, STK17A, PBXIP1, POMC, POLH, IQSEC2, ARRDC3, TESK2, CSNK2A2, DGAT1, GPD1L, CRY1, PRKAR2B, PKN2, TPTE2, ATP10D, HUS1B,
AIF1, MTNR1A, FBXL16, ACLY, GPD1, HNRNPCL1, SHROOM2, PIP4K2B, WEE1, TLN1, FLCN, CAMKK1, PPP2R2D, RPS6KB1, PAK3, MIB1, DOC2B, SMPD4, CCNI2, IFNA7, GNGT2, ASB14, WDR31, FBXL9P, CHP1,
SLC38A9, AMPD2, IGBP1, FOXA1, AKT2, SFN, CCNG2, RAD9B, RAB3IL1, FEM1C, PFKL, RNASEL, SLC2A4, AK2, TRPA1, COX4I1, ANKRD6, GABPB2, KANK3, MYL2, PDPK1, ASCL4, TFAM, BTK, PAK4,
ASB2, LMO2, RBM3, MED13, ABL1, RASL10B, IRAK3, COQ5, PI4K2B, CDC42BPB, CLK2, MYO9B, NTRK3, ARL10, MAP3K3, MAPK6, ACTA1, CALML3, PNPLA3, RNF38, RHOH, MYBL2, RB1CC1, PPP2R3A, ACSL5,
RHOBTB2, STXBP3, AMPD1, AMHR2, INSIG1, UACA, H6PD, ACTC1, HIP1R, UBE2U, RIMBP2, MSRB2, STK32A, EIF2AK1, NR1H4, ACACA, MYO3A, ARL1, MAST3, BMPR1B, OXSR1, PLIN2, GOLPH3, JAK2, PPM1F,
ACTB, HADHA, EFCAB7, RIPK2, PACSIN3, PGM1, DNAJC6, RAP2C, ANKRD53, RICTOR, ARL4D, GNGT1, MAPK12, CAMKK2, KLHDC9, RRAGA, PLEKHA2, KDM4A, CDK14, ANKRD37, WDR90, DUSP12, DCAF11, PPP2CA, EPHA6,
EIF4E, KBTBD7, ADCY1, RRAS, TSC1, RALY, DUSP19, STK32B, LDHA, UBE2I, ATP10A, MPP3, PHKG1, DUSP16, RAD9A, STK31, SNW1, PASK, FAU, ASB10, STK35, PRKAB1, CDKN2A, STK39, WDR49,
NDUFS2, PSMD10, AKT3, PPP2CB, STRADA, RAB2B, TANC1, CABP2, ELAVL1, GCG, RPS6, LRRK2, PRKDC, PIK3R1, OGDH, UBBP4, EGLN1, PRKACG, RC3H1, FBXL22, UBE2M, NAP1L5, CHD6, PXN, SRPK1,
GSR, UBR5, ANKRD63, PI4KA, PAFAH1B3, PPP5D1P, TAB1, MAPK9, ATP11B, RNF20, ANKRD66, PNPLA6, RASL11B, MCM2, PFKM, ARRDC1, TESK1, PPP3CA, SMC5, H3C15, PKDCC, CACHD1, SETD2, VDAC3, DDX6,
LAMTOR5, CTTNBP2, TNNC1, ASB12, MAP3K2, RIT1, KCNH6, PSKH1, XRCC6, CHRAC1, RHBDL3, ITK, STXBP5, EXOC7, RNF215, RASL11A, PRKAG3, DUSP13B, NOVA2, FOXI1, CALM2, CCNE1, RXRA, FANK1, IKBKB,
NCS1, PSTPIP1, PCK1, AP3M2, ANKRD24, HDAC1, JUN, BCL2, MALRD1, RHOB, GAK, NOX3, EFCAB13, CETN3, ABTB1, CRTC2, BNIP3, ATP8B1, PHKA1, RND1, EOMES, FEM1B, LRRC61, ARRDC4, PPEF1,
ARHGAP26, ABHD5, ARF3, PHF2, DUSP29, PFKFB2, XRN1, MLXIPL, ARL3, DNAAF1, PPP2R2A, MAMDC4, PTPN1, POLR1A, H3C4, RAB19, PSTPIP2, RAD21, TMEM65, ANKRD49, ESPN, USP27X, ATXN1, CCNB3, DUSP21,
STK4, ARFGEF2, RABL2A, COQ6, DAPK3, LCK, RABL2B, RIT2, ACSL1, AURKA, H3C12, DYNLL2, RAB39A, C21orf91, UBL4B, HMGCR, CDKN2B, LRRC49, SREBF2, FOXO1, ATG4A, PAK1, DNAAF11, VAC14, ADAM21,
PVALB, GNG12, H3C11, C8B, RHEB, PRKCD, CSNK2B, SGK3, RAP1B, PI4KB, LAMTOR3, KDM7A, ANKRD36C, ADIPOR1, POLI, ATP10B, STK11, CCNA2, FXN, MYL4, WDR48, CDC42, RRAS2, PIM1, SOD2,
ROCK2, CAP2, PPM1G, FER, RHOU, PPP4C, ASB15, COX15, ERN2, ARL16, ANKRD30B, CERS2, PKDREJ, TRIP6, BCAT2, LRRIQ1, YY1, RALYL, PLPP3, MSMO1, PLCG2, DUSP10, WEE2, SREBF1, TRHDE,
HNRNPDL, HPCAL4, SEPTIN2, PPP2R5E, CMYA5, HSP90AB1, A1BG-AS1, PRKAR1A, ACVR2B, TNS2, ATP11A, ARNT, WDR45, AKT1S1, MSTN, ARL5B, RAB4A, KSR1, FKBP8, KLHDC2, STK38L, SLC47A2, MAPK15, SPO11, IFNA14,
NPW, FOXP3, HMGCL, USP6, CCNJL, KDM4B, PPP2R3B, SHARPIN, H3C7, FTO, ITCH, PPP1R16A, GRTP1, YAP1, APOL6, RAC1, SLC36A4, SLC34A1, RPS21, COQ2, RAB11B, RBBP7, ARHGAP10, SRSF12, KCNH7,
BRSK1, CNTRL, TXN, EXOC5, ASB9, KCNIP2, NFKBIA, CFAP65, PTPRZ1, TBC1D4, WRNIP1, ABL2, GRIN2B, STIM2, SURF6, ADIPOR2, ZFAND4, ARRDC5, ATP8B2, ANKRD16, MYL7, PPP2R5B, OCM2, PGAM2, CAB39,
SEPTIN1, SGIP1, GNG8, MRAS, FOXK1, BMPR1A, SLK, DNAJA4, ADSS1, GYS1, RHOJ, THRB, FOXA2, MELK, ANKRD22, YWHAB, CDC42BPG, ASZ1, ATP8B4, PRKCZ, DUSP28, PRKAG1, ATG12, PPM1B, ANKRD18B,
ANKRD39, ANKRD18A, ACVR1, TANC2, RAB2A, FBXL4, HADH, JAK1, NUAK2, BMPR2, SNAP23, RASD1, SIRT3, STK32C, ASB16, SLC25A11, ACTG2, WSB2, DUSP8, SLC35A3, MYL12A, CALML6, HNRNPA3, AXIN1, CALM3,
MYO1B, SNX7, DERA, UBR2, PPP3CB, MST1R, MYLK4, TLN2, RAB3IP, SEC22B, IFNA10, CDK2, HSDL1, LYN, CDK13, UVRAG, RAP2A, HCK, FBXL6, RAB3B, LRRK1, ULK4, HNRNPAB, GTPBP4, FKBP1A,
SGSM3, REM2, KIF24, HDAC3, ACOX2, CABP7, RAG2, NAP1L2, DNAI4, SCGN, ANKRD44, ARL5A, SESN1, ATG9A, HSPA9, RAF1, EIF4E1B, CDKN2C, CHEK2, GABARAP, SSH2, DNAJC10, AURKB, ASB5, CAMK2G,
H3C14, TEAD1, RAB4B, UBB, NRAP, GLUD1, RAVER2, CPT1C, HDAC6, GNG11, DNAJA2, IRS1, PNPLA2, UQCRFS1, NEK6, HPGDS, CCNE2, NDUFS5, KRAS, FOS, EIF4EBP1, DUSP7, SCN7A, HDAC9, PP2D1,
EIF2B5, MAPK13, PIK3CA, SOX9, MAPT, PHLDB2, CAVIN4, HIP1, C19orf47, PDIK1L, ANKRD2, TNKS, TNS1, SRC, ERAS, SGK1, PPP1R16B, ANKRD20A3P, IP6K2, STK33, MAP3K21, TXK, LIPE, ANK1, OGDHL,
PLCD4, EFL1, NIPSNAP2, SOX2, CETN2, NAP1L4, PPP1R12C, PFKP, CYP8B1, PHLPP1, EIF4B, HSFX1, SBDS, UBD, ANKRD30A, SEPTIN4, TSC2, TRRAP, PPM1A, ESPL1, PHF8, IP6K1, CREM, INS, SNX2,
RAB14, PLRG1, RND3, PRKCE, ANK2, TBK1, CDKL1, SETD1A, ARFGEF1, BARD1, TM2D1, PPP1R7, BMX, ACSBG2, PSKH2, PIK3R4, KAT2A, NDRG4, HNRNPA0, SRSF10, SPACA3, RASGRF2, RND2, MPC2, SLC47A1,
TBX21, PPP1R27, CAB39L, CYCS, NACA, NTRK1, ADAMTS18, DUSP2, GNG4, WDTC1, MAPKAPK2, KAT2B, ARL6, CAMK1, ANKRD36, C8A, CDC14A, OSGIN2, SDHC, PKLR, UBC, GNB5, TRA2B, PIK3CB, WSB1,
ENO2, ANKDD1B, DNMBP, LONRF2, G3BP1, KDM5B, ALK, PRKCI, SHLD1, ANKRD65, TRAPPC8, CDIPT, RPS6KC1, BCL3, EPHB6, ROCK1, HDAC4, MAPK4, KANK4, HPCAL1, CHUK, CD8A, CHP2, NAP1L1, RASL12,
INPP5K, H3-3B, GAPDH, KDM4C, LAMTOR2, NCALD, ATP1A3, MAPK7, CDK10, ACSL3, RAB39B, ASB18, ZCRB1, ACSS3, WDR59, CFTR, RAB12, RALA, SPAG5, NRARP, PLAAT2, CCL3, H3-5, CIDEA, MARCKSL1,
GUCA1C, HSF4, MCM9, MAP3K20, FBP1, FBXL17, TXNIP, STK24, RAC2, PPTC7, PPP3CC, GSK3A, CABP5, EFCAB3, VEGFB, DRC3, RABGEF1, LOC102724560, CDX4, BOLA2B, ANKRD23, EPHA5, WDR20, WDR45B, MLST8,
SSH3, TXNRD1, BCAT1, HMGB1, ATP6V1A, CLK3, BRAF, SLC1A7, XAB2, FBXL3, CSNK2A3, HADHB, WDR27, MYOZ1, NR1H2, CALB2, INSR, ATP2A3, ALDH9A1, BLK, DCLRE1C, PPP1CB, BCL6, DUSP14, AHI1,
CDK8, EGLN2, PIK3CG, EMC1, HSD17B4, LCAT, HNRNPC, PPP1R11, RAD51, ACSS2, SOX13, MTPN, FADS2, PDP2, ADCK2, CHAT, ANKK1, HK2, CIB2, SRPK3, MED13L, AK8, FBXL19, AURKC, ABHD10,
ECI2, MET, GRID2IP, CCNB2, ANKRD26, CYP4V2, UBR3, TEN1-CDK3, SQSTM1, SNX4, PROCA1, RAP2B, ANKRD27, MYL6, MAP3K19, ALDH7A1, SLF1, STAT4, PAK2, ZNF397, DUSP9, AMN1, ESPNL, CDKL2, NUAK1,
FOXM1, MED10, ACVRL1, LAMA2, H3C10, RIPK3, CDK15, GNB2, ACADM, HPS3, PFKFB1, RERGL, HRAS, MED14, PPAT, BRWD1, RHOG, NEDD4L, CETN1, MLYCD, REM1, ASB8, SRPK2, KANK2, RCBTB2,
CS, EPHA1, MAPK11, NIPSNAP1, KCNIP3, CIRBP, RAB42, RABEPK, CAMK2A, CALM1, NPY, ATG16L1, H3C13, ASB13, ACOX1, PRKAR1B, IRAK2, AMBRA1, SP5, NOVA1, PTPN2, LRRC9, TNKS2, RNF40, TGFBR2,
CABP4, CDC27, IGF1R, SLC27A1, HCRTR1, CDK1, GAPVD1, RRAGC, HDAC2, TNS4, KHK, KSR2, COX4I2, CERS6, ITGAE, FOXO6, AK9, DRC8, EPHA3, MON2, NRAS, H3-3A, ANKFY1, MYL12B, ATP1A2,
MAP1LC3B, R3HDM1, ZNF77, REN, CDK4, HNRNPA2B1, DMD, KIFC3, NGF, CCNA1, PIK3C2B, TMOD1, ANKMY2, MYL10, ANKRD20A1, LRRC23, RERG, GNG2, STYXL1, MAPK8, PTK6, NAP1L3, NFKBID, PKM, CEP97,
ATP1A1, PEX1, GLUD2, MYO1H, NFE2L1, SMG1, ATR, RMND1, PKN1, YWHAZ, FBP2, ATP2C1, MAPKAP1, CASKIN1, CAMK2D, NEDD4, TRNAU1AP, ANKS4B, ILK, FABP3, CAMK4, GAS7, EIF4EBP2, IFNA8, ENO1,
FOXO4, MAPKAPK5, GAS6, USH1G, IRAK1, CRY2, UCP3, NFYC, TEC, AK4, ISYNA1, TP53, CD5, PCK2, GNG13, MAPK3, DDIT4, AKT1, SIRT4, GCK, FN3K, ATP4A, ARF1, DMWD, SHANK1,
SMC6, ASB6, RHOD, PDE4B, PPM1E, ANKRD17, MUSK, BIRC6, EIF2AK4, ASB7, APAF1, CERS5, TONSL, DUSP26, IPMK, MEF2C, SH3PXD2A, H3-7, TYRO3, DNAH5, DICER1, OASL, ISG15, MAP2K4, MAST1,
RPL13A, INSRR, ACSL4, CPT1A, CRKL, PYGM, CSNK2A1, ANKRD7, TGM5, TGM2, ESRRA, AGRP, ARL11, FRAS1, ARNT2, INSIG2, ACACB, NFKBIE, FYN, SLC2A1, PPP2R5C, FYB2, ATP1A4, YTHDF3, GSK3B,
EFCAB11, YARS2, ATG4B, INVS, CDKN2D, MYL1, NAP1L6P, MYL11, ANKRD20A2P, SRMS, PRKG2, CROT, WDR13, YWHAH, MYL9, PPP1CA, HKDC1, PDK4, RHOF, HMGCLL1, ARL17A, GLI1, VDAC2, TTC28, MYC,
LRRC56, HDAC7

Kinase: PRKAA2 (protein kinase AMP-activated catalytic subunit alpha 2)
